Selenium deficiency
Homo sapiens, Enrichr library DisGeNET

Set type: genes associated with a disease
Resource: https://www.disgenet.org

Genes (15):
- SELENOP (selenoprotein P)
- COMT (catechol-O-methyltransferase)
- VTA1 (vesicle trafficking 1)
- CXCL8 (C-X-C motif chemokine ligand 8)
- PTGS2 (prostaglandin-endoperoxide synthase 2)
- IL1A (interleukin 1 alpha)
- MEGF8 (multiple EGF like domains 8)
- GPX1 (glutathione peroxidase 1)
- FKBP4 (FKBP prolyl isomerase 4)
- GRIN2B (glutamate ionotropic receptor NMDA type subunit 2B)
- SELENBP1 (selenium binding protein 1)
- NOS3 (nitric oxide synthase 3)
- SLC6A4 (solute carrier family 6 member 4)
- DRD4 (dopamine receptor D4)
- GPR132 (G protein-coupled receptor 132)
